FGF7 (Homo sapiens): relations recorded in curated interaction databases

FGF7 interacts with COL1A1 (HPRD) [PMID 11973338]; COL2A1 (HPRD) [PMID 11973338]; COL3A1 (HPRD) [PMID 11973338]; COL6A1 (HPRD) [PMID 11973338]; DESI1 (BioGRID) [PMID 21988832]; DUSP3 (HPRD) [PMID 1281549]; FGFBP1 (BIND) [PMID 15806171]; FGFR1 (HPRD) [PMID 8663044]; FGFR2 (IntAct/DIP/BioGRID/HPRD) [PMID 1309608, 7499435, 7687739, 8663044, 9582367, 10339576 and 3 more]; FGFR3 (DIP/HPRD) [PMID 8663044, 9045692]; FGFR4 (HPRD) [PMID 7680645]; HNF4A (BIND) [PMID 14988562]; HSPG2 (BIND/BioGRID/HPRD) [PMID 10702276]; NRP1 (BIND/HPRD) [PMID 15695515]; PTX3 (BioGRID) [PMID 25912421]; UBQLN1 (IntAct/BioGRID) [PMID 21988832].